Organism: Danio rerio
Source: Alliance of Genome Resources disease annotations
Evidence codes: IEA electronic annotation

Associated genes (2):
- kbtbd13a (kelch repeat and BTB domain containing 13a): implicated via orthology, IEA based on KBTBD13 (Hsa), Kbtbd13 (Mmu)
- kbtbd13b (kelch repeat and BTB domain containing 13b): implicated via orthology, IEA based on KBTBD13 (Hsa), Kbtbd13 (Mmu)

Disease: nemaline myopathy 6
A nemaline myopathy characterized by autosomal dominant inheritance of childhood onset of slowly progressive proximal muscle weakness, exercise intolerance, and slow movements with stiff muscles that has material basis in heterozygous mutation in the KBTBD13 gene on chromosome 15q22.
Identifier: DOID:0110935
Synonyms: NEM6; nemaline myopathy 6, autosomal dominant
Parent terms: is a autosomal dominant disease; is a nemaline myopathy
